Organism: Mus musculus
Source: Mouse Genome Informatics, Mammalian Phenotype annotations of single-gene genotypes

Genes whose perturbation gives this phenotype (13):
- Cd72 (CD72 antigen): Cd72<tm1Tsub>/Cd72<tm1Tsub> PMID:23616572
- Fcgr2b (Fc receptor, IgG, low affinity IIb): Fcgr2b<tm1Kgcs>/Fcgr2b<+> PMID:23109709
- Fcmr (Fc fragment of IgM receptor): Fcmr<tm1Ohno>/Fcmr<tm1Ohno> PMID:22984178
- Il10ra (interleukin 10 receptor, alpha): Il10ra<NZW>/Il10ra<+> PMID:16160826
- Lat (linker for activation of T cells): Lat<tm1.1Mal>/Lat<tm1.1Mal> PMID:16887989
- Lbr (lamin B receptor): Lbr<ic-J>/Lbr<+> PMID:27483354
- Lig4 (ligase IV, DNA, ATP-dependent): Lig4<tm2.1Fwa>/Lig4<tm2.1Fwa> PMID:20133615
- Mir210 (microRNA 210): Mir210<tm1.1Wtsi>/Mir210<tm1.1Wtsi> PMID:23960236
- Prkcd (protein kinase C, delta): Prkcd<tm1Kin>/Prkcd<tm1Kin> PMID:11976687
- Ptpn6 (protein tyrosine phosphatase, non-receptor type 6): Ptpn6<m1Btlr>/Ptpn6<m1Btlr> PMID:18806225
- Ro60 (Ro60, Y RNA binding protein): Ro60<tm1Woln>/Ro60<tm1Woln> PMID:12788971
- Traf3ip2 (TRAF3 interacting protein 2): Traf3ip2<tm1.1Lix>/Traf3ip2<tm1.1Lix> PMID:22585710
- Was (Wiskott-Aldrich syndrome): Was<tm1Sbs>/Was<tm1Sbs> PMID:22302739; Was<tm1Sbs>/Y PMID:22302739

Phenotype: increased anti-chromatin antibody level
increase in the level of antibodies that recognize chromatin
Identifier: MP:0004829
Parent terms: is a increased anti-nuclear antigen antibody level
